Organism: Schizosaccharomyces pombe
Source: PomBase single-locus phenotype annotations

Genes whose perturbation gives this phenotype (1):
- gsa1 (glutathione synthetase large and small subunit Gsa1): gsa1delta (deletion, Substance quantification) PMID:27005325

Phenotype: increased cellular gamma-glutamyl-2-aminobutyrate level
A cell phenotype observed in the vegetative growth phase of the life cycle in which the amount of gamma-glutamyl-2-aminobutyrate (also called gamma-Glu-Abu) measured in a cell is higher than normal.
Identifier: FYPO:0005882
Synonyms: increased cellular gamma-Glu-Abu(1-) level; increased cellular gamma-glutamyl-2-aminobutyrate level during vegetative growth
Parent terms: is a increased level of substance in cell during vegetative growth
